# XRCC4 (X-ray repair cross complementing 4) (part 2 of 2)

Organism: Homo sapiens
Source: GTRD 20.06
Method: at least one ChIP-seq meta-cluster of the factor in the promoter, -1000 to +100 bp from the transcription start site

Bound genes, continued:
PRR11, POMT1, SNORD15A, MIR7-3, PSMG3-AS1, POP7, RNF216, IFRD1, ERCC5, WDR17, CFAP68, HDHD2, PTPN23-DT, KLHL7, SYPL2, PGR, RNA5SP246, TANGO6, ZNF165, DMAC2, UBE2E2, ZNF446, SMARCA4, ARHGEF7, CENPL,
AC090970.2, ERAL1, CFAP54, YOD1, MICU2, STAT6, MAK16, AP5Z1, NIPA2, AC008764.6, HNRNPA3, MYO9A, ARMCX5, ZNF805, GTPBP4, SURF1, RINT1, TLL2, IL5, STAMBP, SRP72P2, FCRL3, BCAM, Z93241.1, CEP192,
CCNB2, REPIN1, ENSG00000250770, SLC35A3, RNASEK-C17orf49, CYP27B1, AC015912.3, ARB2A, ADK, NR6A1, ENSG00000256377, H3-3B, AL132857.1, H3C1, PCNX4, IFT172, ENSG00000230385, KRT10, MRNIP-DT, KIAA0586, RPN1, SETD2, APC, TNK2, ICA1L,
LINC01144, DNAJC27, MPV17L2, ENSG00000263063, SF3B3, LRRC28, LOC105369595, UBE2E3, ENSG00000224751, TYW5, ENSG00000244479, NVL, ENSG00000270435, ATPSCKMT, RBM7, H2AC21, DNAJC27-AS1, SMG5, ZFAND2A, GET1, CS, CWC15, OXTR, AL358790.1, ZC3H6,
SELL, PHLDA1, PRR12, ENSG00000272459, TLK1, HOATZ, RITA1, MAD2L2, FBXO4, ANO1, SNTB2, ANKRD24, JAGN1, ABCA3, GTF2E1, B4GAT1-DT, ENSG00000258101, MYBL1, ENSG00000263884, ENSG00000229693, ZFP62, SLC7A7, SCARNA2, MSH5, INO80C,
TRMO, DLGAP1-AS6, ENTPD3-AS1, CBX3P2, ENSG00000228485, CSTF3-DT, ENSG00000203761, SNRNP35, CHMP4C, DDHD2, LPCAT3, NCEH1, MIR378A, AC022509.4, GHITM, PUS3, LINC01012, MDC1, AC127002.2, SSBP1, LOC105371574, TEDC1, FTCD, RNF6, LAP3,
FAABTP, PRDM1, LMNA, ENSG00000224066, TMEM184C, RNASEH1-DT, SLC71A2, PEX26, DNAAF10, ENSG00000267340, QPCTL, PIGG, MORF4L1, MAP3K12, LOC105372295, NUP37, EFCAB6-DT, RNVU1-21, MRPL33, KDM4C, IFT80, H2BC12, SLC16A3, SF3A1, RBM15B,
AP1M1, PPP5C, AL512625.2, NSRP1, RASL11A, IRGQ, MHENCR, ENSG00000228801, LOC124904917, MCM3, SPATS2, AKAP17A, MIR3936HG, BX323046.1, STARD13, CCT3, SSR2, MTIF2, ITGA10, WDPCP, DYRK3-AS1, RAB27B, DNAAF11, RAB35, DNLZ,
LTV1, PRKAR1A, LOC105370532, HTR5A, CYP51A1, PPIH, ENSG00000235021, RPL29, DMPK, ZNG1E, ZMYM4, MOV10L1, CHCHD1, NUP93-DT, H2AC4, TENM2, TRIM13, ENSG00000229221, PRELID2, AHCYL1, TIMM9, WDR38, PKMYT1, CDK5, SMARCC2,
PDS5A, ENSG00000270316, LOC101927588, EIF3D, TBC1D4, MRPS30-DT, SEMA3B, GUK1, DYNLL1, LMAN2, PRRC2C, IKBKG, ENSG00000184220, ENSG00000270024, HASPIN, AL139412.1, FAAH2, DDX27, PMS1, PSMA6, OR4D2, SCAF11, XPC, CCNH, BLOC1S6,
PRORP, MET, NEMP1, CDCA2, GGCX, UBXN7, SYAP1, TMED1, THUMPD1, GAB2, LMBR1L, AC133550.3, PANK2, GSTZ1, MRPL27, GABPB2, MIR4482, FAM227B, MYCBP2, MAN2C1, GSDMD, MRPS35, NDFIP2-AS1, SUGT1P1, CTDSPL2,
LIG4, RNVU1-26, BPNT2, B3GNT4, LRRK1, DYNC1H1, NR1H2, PITX1, CARF, PRRT2, CAST, ENSG00000251445, PARP8, SENP5, TRIP11, DGUOK, ACP1, PNPT1, HOXA1, TSC1, PTP4A1, RPL23A, TRIM39, ZNF616, THAP10,
POLR3E, EPHB1, ENSG00000277108, KIF20A, ARF4, DDX21, TM2D1, KBTBD6-DT, LCE3D, RNF213-AS1, MTHFD2L, ATXN2L, BAZ2B, NUP205, HELQ, ADNP, STEEP1, ABLIM1, ENSG00000245750, HSPE1-MOB4, COG4, RPL18, PPP1R7, CFAP410, ARK2N,
MIR7-3HG, EMSY-DT, RORA-AS1, NUP93, MED9, ANKRD13C-DT, TREX2, NECTIN1, DHFR2, STK40, CCDC9, MRPS5, TRAF2, LOC101927702, INO80E, SNORD118, DHX40, COMMD1, TRAPPC4, ENSG00000254854, DORIP1, SSBP2, CYC1, SLC30A5, LYRM7,
ZNF544, TRIM25, ENSG00000223653, SLC35A5, ZNF143, FCRLA, AC117383.1, NME2, LOC124902105, SETD6, PODNL1, PAN2, ENSG00000230091, BACH2, PSMD3, MIR5091, ENSG00000256646, CNBP, AC125494.1, YBEY, VPS8, ZNF564, CHMP4B, HRK, PHIP,
CDK17, ANKRD10, MRPL30, GOT1-DT, PRMT5, LINC01609, ZNF514, PPP6C, TRAPPC2, RARS2, TIMM13, ALKBH3, LOC105372480, SRP14, ENSG00000283253, ENSG00000236636, SIRT6, ASB7, CTBP2, COX18, DPF3, GTPBP8, CHMP4A, LDAH, DAND5,
LCMT1-AS1, TDP2, KMT5B, HOMER2, FBXL2, PHACTR4, FMO9P, THADA, RNU2-17P, KRTAP1-3, MGAT4B, PEX6, C15orf40, PDCD6, IFT22, GRAMD2B, POP4, MASTL, SLC27A6, ENSG00000248538, RNA5SP353, NDUFB5, MIF4GD-DT, RAB5IF, NR2C2,
SESTD1, ENSG00000260404, SMAD2, PPP3CC, ENSG00000255073, PLEKHG1, NCAPD3, UBE2S, SLC20A2, ENSG00000261437, TIGD1, LPXN, NOAZFP, NAB2, CIAO2A, ENSG00000282827, PPP4R3B, BRIX1, ENSG00000233203, SUN2, ZNF230-DT, ORC3, CDK2AP2, NDRG1, ZNF581,
DNAJB12, CLASP1, ZNF276, NAGK, MIR3616, OLA1, EDF1, MSTO1, TXN2, AL731577.2, RPL36, SELENOI, ODAD1, MIF4GD, SEPTIN7P13, E2F4, RUSF1-DT, SBDS, GAK, IER5, CORO7, TRIAP1, MINK1, ZBTB4, CEP95,
ENSG00000276784, DXO, MOB4, LINC02377, SNORD55, ZNF585B, TOR3A, TXNL4A, ACYP1, SMAD1, UROD, B2M, RNMT, AC079305.1, KLF5, EHBP1, AARS2, TARDBP, XAB2, MDH1B, ZNF251, ENSG00000228293, UBE2T, EPGN, ZNF2,
AC090607.5, GMPR2, ST13, ECI2-DT, COMMD9, CYP1B1, ENSG00000268400, LOC105378305, AC008443.4, SPART-AS1, NNMT, FARSA, RAB10, PET117, LOC101927572, REL, DUSP6, ANXA4, CKS1B, SUGCT, UBQLN1, OSBPL8, AAGAB, ATIC, CRADD,
WDR89, UBE3D, NFKBIZ, USP48, IMPA1, NLRC5, XPNPEP1, LINC01352, LOC729707, ZNHIT2, DHX33, MRE11, DCLRE1B, RBM14, BBLN, MIR933, RNA5SP60, GLYCTK, BOD1L1, DIP2A, ANKRD39, MTX2, APEX1, GARIN1B, CLCN3,
CNOT4, ENSG00000224897, ZNF511, ANP32E, DHCR24, ZNF592, FGD4, NUBPL, DGAT2, MOCS2, ENSG00000235072, ENSG00000229473, PSMD8, TTC4, ENSG00000280132, KNTC1, ATPAF2, AL133551.1, ENSG00000280211, ENSG00000277500, UBA1, MED30, SH3TC2-DT, PYGO2, ENSG00000226853,
LOC100421257, PAK4, HDGF, VTI1A, COMMD5, RGS5, ZNF774, LOC100505942, ENSG00000277188, SNRNP25, NSUN4, FNDC3A, NCAPG2, NGDN, SNAP47, POLG2, MIGA2, ATP5MC2, HSP90AB1, EMC7, TBP, GRWD1, TNFSF15, PTOV1-AS1, TMEM160,
BRD4, CORO6, LOC124906209, AL160291.1, ATP6V0A2, NCOR2, VPS25, PSMF1, NOL4L, GLIDR, PUF60, BSDC1, NCSTN, AQR, TBX6, TADA1, ZFC3H1, MRPL20-AS1, FBXO31, VPS13B, NDUFA6-DT, MTND1P15, NAA40, CYBC1, ZNF19,
GNAI3, AC068473.5, GLIPR1L1, DMWD, NMD3, UBXN2A, USP36, OTUD6B, GCAT, MIR548H3, RANBP1, JUP, APMAP, RPS15A, SLC67A1, SPAG9, ABHD12B, ENSG00000272969, AL157888.1, AC010761.2, FSTL3, HINT1, ALKBH2, SH3BP4, ANKRD28,
TRIB3, MRPS11, STPG1, ENSG00000224366, ENSG00000272645, PCNX4-DT, MAGT1, AL139099.4, LINC01641, KCTD11, ENSG00000274717, RBM18, ENSG00000260233, WDR4, INTS8, GBA1, OGDH, LINC03146, ZNF225, VPS50, HECTD3, UBAC1, TMEM167B-DT, TNFRSF10D, EPM2A,
ENSG00000260498, OXCT1, NDUFS7, XRCC1, KDM4A, RBPJ, HNRNPA0, IL17D, ACTMAP, FBXO28, RPL23AP79, TRIM27, EME2, CYP4V2, ZNF235, UBE2F-SCLY, SLC9D1, JARID2, TAPT1-AS1, ATF6, KIF9, ENSG00000181222, UFSP2, ELP1, AC233266.2,
UGDH, ZNF821, TMEM129, CHERP, ENSG00000272741, ZBTB14, SOD3, VTA1, FBXO16, SLC25A35, TAX1BP1-AS1, SNRPB, RSRP1, LOC100507250, ATP6V0B, RN7SL454P, MRPS2, RXRB, FXR1, SRSF2, GPHRA, RRP15, SAP30, PPP2CB, AC015802.4,
SLC9A6, NR3C1, ACAP3, SPRED2, TOMM70, ACOX3, TAOK1, NAA11, AURKAIP1, IFRD2, ENSG00000279283, USP54, EMC9, GSTCD, GORAB-AS1, AL356488.2, CFAP96, SLC3A2, ZBED1, MPPE1P2, PRPSAP2, BHLHE40-AS1, PRR3, SNF8, FAS,
NR4A3, MRPL4, ZNF106, WDR5B, LRRC8C-DT, ENSG00000272523, ZBED5, LOC124901405, SLC35B3, USP38-DT, TMEM70, RSPRY1, BACC1, AC010997.3, FCRL1, SNX3, ATOX1, ENSG00000245904, PLEKHA1, MTG2, METTL4, NHLRC3, FRS3, CRTAP, ZC2HC1A,
ING5, MGST3, CLDN10, RAP2A, TSEN2, RNF139, PTDSS2, DUSP28, HES4, UQCC4, SQOR, ENSG00000253603, HSD17B1-AS1, AP3S2, AC009126.1, SYNGR4, ENSG00000273154, LOC124904695, IDH3B, SMARCD3, LNC-LBCS, ENSG00000264070, LINC01970, POLR3F, LOC124902280,
CAPZA1, PAWR, FDPS, TRAF4, FRY, LAPTM4A, TMEM26, PABPC1, DUX4L16, TGOLN2, CIITA, CHILL1, SAFB, AC134043.2, TRIB1, GOLM2, ZFYVE19, CLCF1, BTRC, DDX5, NUDCD1, RN7SKP192, TRIM2, RPP21, SSU72-AS1,
PIK3R1, Metazoa_SRP, TMPPE, ATP8B1-AS1, ENSG00000257155, ATP2A2, SLU7, P4HTM, SERAC1, FAM107B, CHD3, RPL18A, CDK11B, ENSG00000237054, SELENOF, TBCK, ATAD2, SORBS1, ADAMTSL4, MZF1, ENSG00000236054, USF1, IPO4, ATN1, METTL5,
DHRS1, RSRC2, ELOA-AS1, DNAJC9-AS1, CIPC, ALKBH1, CCHCR1, MTERF1, FOXRED1, DIMT1, BLTP1, AC068205.2, CEBPZ, GZF1, LETMD1, DUSP23, MCM6, SHC4, NECAP2, ARMC1, RPS3A, RBM25, HSD11B1L, TBC1D19, C1orf35,
GTF3C1, RBM48, ARHGEF16, AC093591.2, AGK-DT, MIR550B1, KCNS3, MECOM, COG3, TMEM127, LOC101929566, MIR100HG, SNHG25, DSCC1, YTHDF2, FETUB, CCDC171, AP000640.1, ZNF24, NUP50-DT, PIGA, TRIT1, ENSG00000249540, TAF9, ODAD4,
XPNPEP3, SPATA24, ZNF212, RPP14, ZMAT2, TOP3A, CCDC150, PSKH1, C19orf25, Y_RNA, CHKB-DT, EIF2B4, RBM47, UBE3B, LRRCC1, TATDN3, CACNA1D, TFPI2, RABIF, MARF1, C11orf58, AC020900.1, PIH1D2, WDR11, TERC,
TMEM41A, HAUS5-DT, EEF1B2, SLC25A23, CYB561D2, ZNF628, RNF146, RNU6-117P, ENSG00000279708, ARFGAP3, PPT2-EGFL8, FYRD1, PCSK5, SNORD1C, CATSPERD, LMF2, INSYN2B, ISCU, RTCB, ENSG00000279840, ZNF766, CCT7, PACS1, ANAPC10, HDAC8,
FOXA1, EEF2, TSNARE1, QRICH1, MIR6790, NR2F1, ENSG00000259171, BRINP3, CCDC102B, SIAE, ENSG00000274760, C6orf47, NDUFV1, SCAI, CIRBP, EFCAB6, ENSG00000260219, TM4SF19-AS1, C2CD3, RRAGA, MT-ND4, GAPLINC, STK32A, ANKRA2, NSUN5,
SLC35B1, PITHD1, ENSG00000223478, CNST, HMGN3, SENP1, MRPL1, RPA3, TDRKH-AS1, MTTP, LRRC59, TDP1, FERMT1, NCOA3, DDX42, CACNA1I, ARF5, MT-TT, MYO3B-AS1, ZNF217, GPC5, CDH3, FAM228B, CHP1, ENSG00000269307,
ZNF653, NUDT17, SLC19A2, SLC12A9, ABHD17B, AC104187.1, ESRP1, TMEM231, TIGD4, ZNF670, CWC25, DIP2B, PLA2G6, OSBPL6, CCNI, ATP2B1, MYL12A, BAZ1B, ENSG00000170919, RNF115, RNVU1-2A, ZNF778, ATAD3A, MRPL21, ARF6,
AL445309.1, BDNF-AS, ENSG00000261459, FEM1A, PLXDC1, ZNF614, SIRT4, BCAR3, ENSG00000196826, MED21, SPDL1, HPS4, ADGRF3, MAPK6-DT, NUBP1, SF3B1, BATF3, GTPBP1, IFI27L1, CDC73, HNRNPU, ADCY9, ENSG00000279114, DNAJC3-DT, ENSG00000227492,
ENSG00000249494, AL034548.1, SNX15, SNHG7, MYO18A, LOC107985532, ENSG00000248884, CCDC107, HSD17B11, SNX1, GVQW3, HS3ST3A1, MIR4458HG, DUS2, VPS51, LARS1, AHSA1, RNF39, UFL1, RPS3, RPL7L1P8, LYPD6, NUF2, PTGES3L, ABLIM3,
KCTD9, ZZZ3, CFAP99, MRPL19, AC090844.2, TJP3, ISY1-RAB43, ZNF346, RNF216P1, PDCD2, DPH6-DT, SLC27A2, NARS1, SNORD54, KDELR3, POMZP3, ENSG00000116957, SEC61G, EFHC1, BBS7-DT, SF3B6, CD320, ENSG00000254554, ZNF436, BDP1,
NGLY1, RPL13A, GAS5, LSG1, PROSER1, COPS8, SLAMF9, BTBD19, ZNF26, WTAP, RNA5SP283, SHKBP1, HDHD5, ENSG00000235159, TEKT3, SPC25, BRINP3-DT, DDX41, DNAJC2, MEGF9, RNASEL, TYMS, RPL7AP74, MIR3935, MMUT,
CAND2, SLC38A2, AL355075.4, ANKRD13C, NDUFC2, DYNC2I1, OTULIN-DT, AL356441.1, ZC3H15, HLTF, ENSG00000253695, BMF, PTK2, KPTN, FNTB, TMEM9B, FLJ30679, UBAP2L, LCE1B, PMVK, ST6GALNAC6, CUEDC2, WASL-DT, CPB2-AS1, BCL2L1,
XRCC3, TMCO4, EIF2A, WHAMM, TMEM267, PPHLN1, LMBR1, MCF2, MEX3A, RPUSD2, AC005523.1, SMC4, CCDC77, SLC71A1, IFT38, LRRC57, NDUFB9, ENSG00000279306, TRIM29, AP4E1, PAIP2, ZKSCAN2, ENSG00000227803, ENSG00000259341, PCM1,
PGBD2, THOC5, MT-ND1, RNA5SP456, NRARP, PHPT1, PTP4A2, DCAF7, ATG2A, ENSG00000247199, HADHA, INTS3, PRELID3B, USP4, CRBN, AC012313.7, MRM3, ADD2, SLF1, H2AX, ENSG00000260537, TLR2, AP4B1, TJP2, GLUL,
TMEM147, DLL1, UIMC1, PHOSPHO2, ENSG00000248275, GSKIP, DYNC2I2, MTF2, GTF2IP12, TRUB1, PPP1R26-AS1, LNPEP, PALS1, CD81-AS1, ENSG00000281010, RBM34, LOC645967, TMEM17, CDC123, COA8, CENPV, SNAP23, ENSG00000260156, RPAP2, ENSG00000273345,
COQ6, LINC02098, GEMIN8, CLPP, ENSG00000235214, EXOSC2, TMEM101, ZFYVE28, NEDD4L, ENSG00000272693, RPS6P9, HYCC2, AL353771.1, PPP2R3C, GFM2, MAPKAPK5, MED13, SLC2A5, RAD18, ANKRD11, PPP3CA-DT, MDH2, BCL6B, DDX19A-DT, SCAND1,
TMEM243, TM9SF4, SLC39A13, SKIL, TMEM151B, AHSA2P, MESD, S100A8, INTU, SEPTIN7P2, ZNF200, INTS5, ILF3, IKBKE, LINC01547, HSD17B4, EMG1-1, PSMB6, INSIG2, GAS7, WIPF2, ZNF503, STIM2, ENSG00000281192, F8,
EPB41L5, TOE1, AFTPH, CDC50A, EMC2, MRPL57P7, FAM162A, GTF2H1, ITGA9-AS1, TRAF3IP2, MDN1, PRDM6, SNX12, PUM3, GLUD1P3, NDUFB2-AS1, ENSG00000151327, GPSM3, GID4, CCT6B, IQCH-AS1, TRMT2A, HIVEP1, MYNN, CRLS1,
GTF2I, RSAD1, MATCAP2, STT3A, ZNF383, LZIC, ACOT13, AP2B1, NDUFA13, CFDP1, STX18-AS1, HACL1, ENSG00000277986, SLC12A2, NDUFB7, SLC23A1, AC016877.3, RABGAP1L, TAF13, GNL1, RNU1-39P, PRR7, CSNK1G3, ENSG00000270604, LAMTOR3,
EP400, ENSG00000253434, SART1, AL137802.2, FAHD2A, NUP133, PAXBP1, KRABD3, PIN1, TLNRD1, VMA21, CYP2R1, C11orf71, MED17, LBHD1, SDHAF3, ENSG00000258924, MFSD11, RWDD1, THOC3, SLC44A1, TM2D2, KRT17, SEC22A, DGAT2-DT,
AL355490.2, TSEN15, ENSG00000262879, ZNF34, GK5, ENSG00000215154, USP33, EIF2B1, AP001062.2, MNT, AGBL5, MIR3199-2, UBA5, SNORD104, AP000892.1, ACVR1B, EIF4ENIF1, INO80B, MRPL39, ENSG00000258633, MCCC1, KANK1-AS1, P4HA2, PEX10, COPS7B,
METTL2B, MVB12A, MFSD8, PNPO, ZKSCAN5, PEF1, HMGB1, ENSG00000180071, RASGRF1, LINC00327, SUPT7L, LOC101927687, LINC00574, AC091820.2, NUDT6, HDAC6, SNHG11, OCIAD2, FAM222B, ZNF184, CDK1, STK3, GATB, XPOT, LINC02658,
LOC124904634, MED6, TIMM23B, AC118553.1, DDX19A, ACAD8, COPE, BEND3, SPRY1, AF111167.1, C1orf220, SNORD60, PSMB7, USP8, ANKHD1-EIF4EBP3, MT-CO1, SPSB3, ENSG00000227775, KIFC1, ZFX, TIAL1, TAF2, RN7SL551P, AL136298.1, METTL14,
TMEM138, CLTA, UCHL5, SLC26A2, ENSG00000273269, AL133553.1, CBLL1, U2SURP, ZC3H11A, CTDP1-DT, USP30, NDUFS4, LOC100129734, RCCD1, YBX3, ENSG00000264813, RGS2, BPTF, AAR2, ABCA17P, CPSF2, AL161937.1, DDX18, ZBTB26, SPATA41,
AKAP1, BPNT1, CWF19L1, LGALS3BP, TRCR1, GART, PARG, ZNF706, AFG2A, HLA-DMA, LEMD2, SNX31, UBE2E2-DT, MKRN2, MTMR9, YIPF2, LCAT, CISD2, ARIH2, STT3A-AS1, MIR4999, PPM1K, SNHG32, CALM2, CCT5,
IST1, PRMT3, ENSG00000169084, SS18L1, NOC4L, ZNF775, AL080276.2, FHL2, AC092171.4, FAM24B, PGAM1, ABL2, FASTKD4, UQCC1, SMC5, KIF5B, SERPINB11, PPP4R3B-DT, ZMPSTE24, SCN8A, PHB2, LIMA1, ENSG00000260526, BLOC1S5-TXNDC5, AC131235.3,
NEK7, TOMM6, APIP, CNTRL, ENSG00000271040, NOSIP, CD33, RRAS, MBIP, SPINT2, BX284668.6, GRSF1, VIRMA, MINDY1, BICRAL, MPC2, KIAA1958, MAPK9-DT, PAFAH1B3, MSL3P1, ZCCHC7, CIAPIN1, ZSCAN21, PVT1, AC008572.1,
SRSF1, MMP19, METTL13, ZGRF1, ZNF230, AC023509.3, TOP1MT, SH2D5, PLEKHM3, RPS2, ENSG00000237021, ESRRA, ARRDC1, LDHB, GCC2, SOD2, UQCRC2, GEMIN7, ENSG00000204860, COPA, ZNF644, AREL1, ENSG00000249085, SEC11A, IFTAP,
VPS37A, HEATR5A, RAD52, PUM1, TRMT1, CDK5RAP1, EGR2, PARD6A, RPL24, NHLRC2, GAR1-DT, BAG6, HDAC4-AS1, ISG20L2, C6orf89, GPKOW, MIR200CHG, RING1, FMC1, MRPL18, CHEK1, MIR4449, PCID2, AL034428.1, FANCA,
LINC00886, MT-TE, CYP26B1, FAM81A, REXO5, NOP9, NDUFV1-DT, CLK2, CCPG1, MUC1, DCAF11, TENM4, MAGOH, TIMM29, PVR, LRP2BP, SYMPK, CEP44, THOC1, CCDC66, SLC25A32, AC108002.1, ORC6, ZCCHC4, CEP104,
GRIA1, LTBP3, COQ9, AHI1, RAB11B, EEA1, TGFB1I1, USP14, NRAD1, MIR6781, ENSG00000279621, CSRP1-AS1, ENSG00000270775, PDE6D, CAPN3, BAIAP2, MOSPD3, TUBGCP3, ARID1A, ITK, ISY1, MEIS1, MIB2, WDR43, PREPL,
CNPY4, AC007159.1, AC044849.1, CRAMP1, AC107976.1, TMEM69, ZNF436-AS1, FAM135A, NIFKP7, ANKRD17-DT, CENPW, NIP7, AC246785.3, BIN3, KARS1, Z99572.1, ENSG00000263963, ENSG00000233613, POM121C, SPATA33, COX16, RNU6-9, TACC2, B4GALT7, NFYC,
TARS1, ENSG00000243024, GUSBP11, SERP1, EIF1AX, PIGT, DBI, MORN2, S100A2, PMS2P3, ZBED6, DPH5-DT, NFIB, NDUFS1, ANKRD54, ATP13A4, ATF6-DT, PHF5A, NEK4, RPL30, ENSG00000227398, HTRA2, UBXN8, GPR3, ENSG00000259522,
U2AF1, GLT8D1, CHLSN, AL645939.4, SCFD2, TTC5, PRUNE1, ENSG00000233677, MTA1, GNRHR2, MITD1, RN7SKP253, PHLDA3, CENPP, FLJ38576, ZNF180, ENSG00000256966, CITED2, COMMD3-BMI1, ENSG00000213160, RANBP6, GON7, CDHR2, AKAP11, PSTK,
RN7SKP175, ENSG00000250666, NDE1, FANCD2, ZNF768, AC004771.4, UBB, MRPL32, MED26, RFKP2, RNY4, DAP3, ASXL1, INTS14, CEP170, AC017083.1, NOL9, RPS8, TMEM183A, PKN3, SEMA6A, FBXW2, EHHADH, BLOC1S5, PAK1IP1,
RPN2, CTU2, UBA2, ENSG00000270982, ZBTB25, ZFYVE16, AL590666.1, MRPS15, DDB1, ENSG00000263917, GTF3C2-AS2, MFN2, STAT1, SOS1, COA6-AS1, ALOX5, ADM, ENSG00000255513, AP001160.3, MTX1, WDR53, ZNF35, NPRL2, U2SURP-AS1, NDUFA12,
TIA1, ENSG00000277460, IARS1, PNPLA4, MGA, ENSG00000268133, WDR87, NSA2, CDK5RAP2, ARFGAP2, FOXP1, LINC01717, ENSG00000233396, MT-ND3, SP4, GTF3C6, SLITRK5, ERI2, RECQL4, MAT2B, PREB, UBE2D3, FRG1, UXT, OST4,
AC020910.5, RPL38, ENSG00000267475, BAG3, RASAL2-AS1, HCCS-DT, AASDH, MMAB, GTF2H4, VCL, AL683887.1, TMEM39A, PAQR3, ENSG00000255234, NDUFAF7, CASKIN2, TEX10, ZNF529-AS1, PPFIBP2, DYRK4, DCTN6, RBL1, LMNB1, ZZEF1, PEX11B,
ADGRG6, ZBTB35, DCAF8, RNF166, AL365436.2, GALK2, MT2A, INSR, SMG1P1, MIB1, REV1, NUDC, ENSG00000253390, PSMD14-DT, VPS13B-DT, TPP1, PTCD2, RAB8A, SLC4A1APP2, BRCA2, PSMG1, CSNK1D, SLC25A17, STAT3, E4F1,
RPF1, ACOT7, NCK2, SNHG5, ENSG00000271888, SYNCRIP, EEF1AKMT2, AC073896.4, MAP3K13, BET1L, MED20, KDM3B, ATG5, AC091271.1, UQCRC1, ZNF25-DT, CEP290, UBQLN1-AS1, GPN2, ECHDC2, GAR1, ZSCAN25, RAD9B, UBA3, PSIP1,
SNORA26, NTRK1, ENSG00000277795, RPS25, POMT2, TBC1D31, ATG16L2, SLC16A6, TSNAX, RPRD1A, ENSG00000255139, ATP9B, ZWILCH, FNIP1, ENSG00000231304, AC004803.1, AP002433.1, ENSG00000250222, NUP50, AIMP1, ENSG00000263809, AC009309.1, AC080013.5, TMBIM6, TMEM230,
YWHAE, APPBP2, SPAG7, SLC60A1, CDK13, NPR3, PACRGL, TTPAL, UQCC6, FMO5, CAMKMT, MIR4674, MRM2, HUS1, ENSG00000228737, CAB39L, NOP58, DUSP10, NDUFA3, KAT8, PIKFYVE, DNAJC17, LINC02615, DANCR, LINC01629,
MAP3K1, PTPMT1, PCDH9, HECTD1, PSME3, PSME2, SNORA13, DCTN2, EHMT2, METTL8, PHF7, CSTF3, ENSG00000261067, ENSG00000250762, SLC35E1, SIKE1, AOPEP, AC025287.2, WDR36, SP8, NAPSB, ZNF674, ZNF326, MAGI2-AS3, MPDU1,
PPP1R35, STK16, DLST, SRRM2, AC135050.5, ZNF398, GFI1B, HSD17B12, PELP1-DT, DCDC1, NDUFAF3, UBR7, MISO1, CCDC157, ENSG00000270708, AL732314.6, NCK1-DT, PNKP, ENSG00000272195, IRAG1-AS1, ENSG00000177337, TXNL1, ELP3, SLC24A1, TAF5L,
PPP2R5A, ENSG00000230658, ENSG00000224157, HAT1, ENSG00000186301, POLR2E, ARL3, ENSG00000260927, RPL9, SLC25A5, INTS1, GPN3, PFKM, DNTTIP2, PPIL2, PTOV1, ZFYVE1, PPP3R1, ATP6V1G2-DDX39B, BUD23, YARS1, TRIM15, ENSG00000225011, DENND5B-AS1, NECAP1,
ORMDL1, ENSG00000272269, PRPF6, TMED9, ZUP1, H1-2, PITPNB, RFX1, ZNF286A, UQCRFS1-DT, SLC27A5, PXN-AS1, ENSG00000267477, JMJD6, TXLNG, ENSG00000278013, PTGES3L-AARSD1, RPS6KB2, TMA16, AC090527.3, GEMIN6, ENSG00000278883, ZNF571-AS1, PLK4, HMBS,
ZC3HC1, PPIL4, YTHDC1, AGGF1, KIF2A, GATAD2A, SLC30A10, TAB2, TROAP, BICD2, ENSG00000276556, SNORD45C, LGALS8, TRIM59, NIF3L1, DNAJC25-GNG10, AC145285.3, LOC102723324, ADSL, RN7SL832P, RAF1, CREBZF, CCDC88A, ENSG00000277599, DELE1,
ENSG00000272921, ATG12, RPL10A, LINC02733, AC016257.1, NAA50, ADAM15, MED7, ENSG00000278952, WDR18, ZBED3, TRIOBP, NR2F6, CETN3-AS1, PRDM4, ENSG00000235363, FUS, MAGOHB, NME1-NME2, CDS1, MATR3, RANBP17, HERPUD1, ENSG00000235354, LOC390332,
BCAS3, CEP76, ENSG00000166848, KAT14, BRAP, AC090150.2, SUV39H2, MTR, AK6, ICE1, ZFHX3-AS1, WWP1, ENSG00000251298, MTCO3P12, SNAPIN, MTREX, GPX8, VPS37C, R3HCC1, COA4, PMM1, ENSG00000224043, NCK1, HSCB, ZBTB6,
SON, AC142472.1, ILF3-DT, ENSG00000261595, PEAR1, ITGAV, ATAD5, NAT14, UTP25, FRS2, CYTH2, LOC105373418, POLK, VRK3, KLC4, NT5E, KLC1, SF3A3, LINC01516, CDC42EP3, MYL12B, ENSG00000267278, RPL22L1, PTGES2, TBCB,
ARSK, DCUN1D2, NTPCR, RB1CC1, CHMP7, TPM3, KIAA0825, MRPL48, PELP1, PRKG1-AS1, NAPG, RNF121, ENSG00000206828, CANX, LTBP4, ADAT1, AL360157.1, FBXO36, PSMC5, CWC22, INPPL1, MDM2, TAF1D, FBXO24, AL353708.1,
C9orf43, TYW1B, GSTO2, PSMD6, LAS1L, NUP85, NFS1, ENSG00000233547, SLC35F5, ACSS2, METTL14-DT, ANKRD17, ZEB1-AS1, ING4, IQCH, FLJ33534, ENSG00000257564, JOSD2, SLC25A3, LINC01572, TMEM167B, SNX17, LINC03143, CAPN2, ADAT2,
MTG1, COL1A1, BRWD1, PTPN21, PDCD7, PAFAH2, ENSG00000271918, MIPOL1, ENSG00000257839, AC120024.1, PCDHGC4, ENSG00000228274, AC007663.3, UGDH-AS1, STIP1, ENSG00000258457, CELF1, PPP4C, USP42, MFF-DT, SRD5A1, DMAP1, THBS3, AP002478.2, NPLOC4,
MIR4716, ANTKMT, RECQL, ZDHHC21, POLR3C, LOC101927845, IFT74, NUDT1, LINC03011, ERVK3-1, MIA3, ENSG00000268061, R3HCC1L, PIGO, EWSR1, LENG8, HS2ST1, PIN1-DT, CIMIP6, ANKRD36B, SLX9, WASHC5, BRCA1, TRIP12, EIF4E2,
WWOX, NUP153, AP001437.1, S100A10, CTPS1, GOLGA3, GRPEL1, MCF2L2, EMSY, HAUS7, VDAC3, MRPL2, PRKAG1, COX7A2L, INO80B-WBP1, TRIM41, DYNC2LI1, ARHGDIA, YY1AP1, FRA10AC1, ARHGDIB, MOK, DMTF1-AS1, MBLAC2, ENSG00000282206,
C10orf88B, FCSK, RNPEP, TRAF7, RPS27L, VRTN, DNAI4, REX1BD, EIF5, NBN, BABAM1, PSMD14, TPBG, CHRNB1, SNHG4, ZNF461, AL136038.2, MTRF1, MRPL20, POLR2B, NOL10, ZW10, PSMC3, MRPL40, MIS18BP1,
CYP46A1, TMX2-CTNND1, SUB1, PEX2, MAP2K1, CDC6, TAF6, BCAN-AS2, MTERF4, PURB, ALDH18A1, AL353708.3, SRM, ITGAE, PMPCB, ZNF721, GSAP, THAP7-AS1, FOXJ3, ERI1, LOC100507562, ZBTB45, ENSG00000237879, HMGN4, PHF23,
ETFDH, MT-ND6, ZFAS1, RPGRIP1L, CAPS2, CEP57L1, TXNRD1, MON2, AC127029.2, ADPRS, UNK, RELCH, AC092720.1, ENSG00000229388, NMT1, MEA1, PAQR5-DT, GPR39, TSEN54, SOCS2, ZC3H3, SCO1, GRK6, ENSG00000223635, RAB29,
PCBP4, SNRNP200, ENSG00000259054, NUP54, MIR30A, ZNF593, RUVBL1, PRPSAP1, DNAJC3, PLEKHG4, HIRA, TOX4, TRAPPC5, UBE4A, ZER1, THOC6, FBXL9P, RPLP1, TEFM, COQ7-DT, LINC02391, TTC21B, MIR3143, AIRIM, LARS2,
ZMYM6, ZNF3, PPP4R2, ENSG00000260572, ENSG00000196741, ARL1, LTBR, TRMT44, CPSF6, LPCAT4, ARMCX5-GPRASP2, DISP3, IRF2BP1, GNAI2, GDF9, AP2A1, RNU6-798P, PSMC2, MT-CO3, TP53RK, NIPAL3, AKAP3, TCP1, MRPL54, ENSG00000197912,
WWTR1-AS1, TWF1, SLC9B1, GTF2IRD1P1, NKAP, ABHD3, SHOC1, HIVEP3, ENSG00000229539, RIC8B, NF1, ENSG00000272869, ABCC10, TTC24, KHDC4, TMTC3, COL8A1, ENSG00000279446, FKBP3, ENSG00000247844, EIF3J-DT, LCLAT1, CEP112, SRSF9, ENSG00000277830,
NSMCE3, MRPS10, RGS17, AL109811.4, ST7L, SMNDC1, PIGS, ICE2, KMT2B, MDP1, VAV2, TMEM60, DNAAF6, TARBP2, COPS9, AC083843.2, ENSG00000270136, POLQ, TNNT1, SLC41A2, TEX9, LOC124904154, PGAP4, PNP, ZNF250,
ZNF550, ENSG00000203441, SNORD48, BCL2L13, AC126118.1, PTMA, RAPGEF6, MPHOSPH10, ADIPOR1, TUFM, ENSG00000278893, LSM11, RBM39, ZCWPW1, HJV, SLC7A5P1, SPRY2, RPS4X, TMEM161B-DT, ENSG00000255663, TAPT1, SPHK2, AUH, ENSG00000267321, TSACC,
C18orf32, NUP107, CARD6, ENSG00000267059, APRT, ENSG00000262708, AC007950.2, SUPT6H, AC114956.3, TCP11L1, LINC01775, SLC31A1, USP28, HPS5, ATP1B3, C9orf85, DCAF6, EIF3K, MGAT5B, FBXO22, TCAIM, GCN1, RIN1, PTPN11, XRCC5,
LPAR2, SLC71A3P, AGBL5-AS1, CAAP1, LDHA, KLHDC2, ENSG00000261886, ENSG00000283208, ENSG00000240875, SIMC1, TTLL4, EXOC1, CIDECP1, NUSAP1, VAPA, NRDC, S100A6, ZNF143-AS1, QRSL1, CCDC7, SF3B5, CTSA, MRPS18B, ARFIP1, GDA,
CLIC1, ABCF2, DDX59-AS1, KYAT3, ENSG00000256514, CCNT1, BKGD, RPL15, FAM161B, SLC4A10, LINC02901, NSUN6, RPL39, SNAPC4, RANBP2, ADAMTS3, ENSG00000227753, NDFIP2, KLHDC3, AC139530.1, ECD, BRD8, CYCS, TUBGCP4, SRP14-DT,
BIRC6, ADGRL1, ZBTB9, ACAD11, PRC1, ARID3B, ENSG00000277602, CHIC1, NDUFB6, VPS29, MYLK3, MRRF, RPS28, MFSD1, DNAJC24, CAND1, CDC42SE1, TRIM23, ALCAM, MAPK1IP1L, EIF4G3, DHX57, TIMM21, TAS1R1, UBE2L5,
TRAP1, MIR4505, ERG28, RPL31, ZNF484, KLC2, MYCBPAP, TRPS1, MEX3C, POLR2F, FAM76B, ZDHHC4, ENSG00000203706, WRAP53, TOMM7, LRCH4, ENSG00000231188, CCT4, C8orf33, NEDD8-MDP1, AC009120.5, HELZ, GBP2, DENND1B, ENSG00000279886,
ATG101, RTF2, PIK3CA, COMMD10, SMOX, KCTD16, HLA-V, SLC25A10, SETD1A, MCPH1, CNPPD1, SLC10A7, SFSWAP, CD2BP2, SECISBP2, FAAP20, CAP1, ERLIN2, BEND6, DCTN1, RAG1, PURG, WDR5B-DT, AC022201.2, ENDOV,
NBR2, AL139807.1, C1D, WDFY3-AS2, XIST, PISD, LRRC27, NUAK2, ACYP2, SRRD, MCMBP, CHMP1B, PIDD1, RPL34, KLHL26, DDX25, IRAK1BP1, DNAJC7, VIM-AS1, HEATR5A-DT, RN7SL756P, PABIR3, PCNT, ETV3, QTRT2,
INTS7, YIPF7, OMA1, HARS1, PIERCE2, DACH2, RNF8, ENSG00000229612, ORC1, POLR3G, TINF2, CUTC, ATG9B, KLHDC4, RBM45, PNKD, ENSG00000280893, PIPOX, SNORD32A, ADPRM, PTK6, CEP128, ENSG00000232608, CHST3, NOB1,
FAM8A1, MFAP3, PFKP, CORO1C, ENSG00000224311, P4HB, FZR1, RC3H1-DT, REEP4, BLVRA, ZBTB17, TAL1, MCUB, PPP1R10, CDK7, ENSG00000124224, FAHD1, ZNF425, GSK3B, IPPK, NHP2, RELL1, MTHFSD, SLC44A3-AS1, TMEM126A,
STARD7, DENR, AFF4-DT, SLC4A1AP, ZRANB2, TNPO1, ZNF280D, PPP2R5C, ATP2B4, DECR1, TNPO3, ZNF354B, SLC19A1, ENSG00000272916, HDAC4, PSORS1C1, INPP1, KLHL20, ENSG00000223488, NCBP2AS2, MEPCE, POLB, RPS15, FBXL18, PEX3,
SKIC3, RNU6ATAC, DYNLT2B, COMMD6, EFCAB14, AC010735.2, FUNDC2, IL18R1, FGF1, PHF20L1, LOC127814295, TIMM44, ENSG00000259164, LOC105377329, CHAF1B, ZNF674-AS1, ELF1, ZNF778-DT, SAR1B, LEPROTL1, VPS53, SH2D3A, ENSG00000267140, DTWD1, RBM15,
AL627171.1, ZFPL1, FDXR, STAM, MLLT1, BMS1P4-AGAP5, CHMP2A, LOC105378464, HEMK1, THOC7, COPG1, DNAJC30, SNX22, AC135782.3, NKAPD1, ATXN1L, ENSG00000278773, ANKAR, ENSG00000271741, ANKRD37, RAD51AP1, MALSU1, VAMP8, ADSS2, WDR7,
CENPQ, ABHD14A-ACY1, HGS, IQSEC1, STX3, YTHDC2, SKIC2, SUGT1-DT, CZIB, ENSG00000258657, ENSG00000236153, XRCC2, BMAL1, ENSG00000176912, DENND3, CNP, IFT46, PKD1, FAM114A2, NBPF25P, NUDCD3, HCG25, RABEPK, H4C16, UHMK1,
BTF3, AC239803.1, KDM3A, AP000347.2, FBXO42, OSGEPL1, NDUFAF4, CDCA5, WEE2-AS1, FAM187A, USP45, RNASE4, STRADB, ENSG00000246560, ENSG00000279584, AC034102.3, TRAPPC12, ATP6V1A, ZNF552, PEX1, TVP23B, PLEKHA3, UBR2, MIR4522, INKA2,
ENSG00000163602, TMEM260, GAN, OR7E35P, ZNF561, N4BP2L1, TIGD6, NCOA7, SUGT1P3, OTUD6B-AS1, LIN7C, LAMC1, YWHAZ, EPRS1, SLC35H1, MIR99AHG, USP24, AC091965.1, PTK7, RNVU1-7, NDOR1, FGD5-AS1
